Fas messenger RNA (FAS mRNA)
Therapeutic Target Database, literature-reported target

Gene: FAS
Synonyms: Tumor necrosis factor receptor superfamily member 6 (mRNA); TNFRSF6 (mRNA); FASLG receptor (mRNA); FAS1 (mRNA); CD95 (mRNA); Apoptosis-mediating surface antigen FAS (mRNA); Apo-1 antigen (mRNA); APT1 (mRNA)
Class: mRNA target
Function: The adapter molecule FADD recruits caspase-8 to the activated receptor. The resulting death-inducing signaling complex (DISC) performs caspase-8 proteolytic activation which initiates the subsequent cascade of caspases (aspartate-specific cysteine proteases) mediating apoptosis. FAS-mediated apoptosis may have a role in the induction of peripheral tolerance, in the antigen-stimulated suicide of mature T-cells, or both. The secreted isoforms 2 to 6 block apoptosis (in vitro). Receptor for TNFSF6/FASLG.

Drugs by highest clinical status
Investigative: ISIS 17020
